granulocyte chemotaxis
Homo sapiens, Harmonizome dataset GO Biological Process Annotations 2015

The movement of a granulocyte in response to an external stimulus. (Gene Ontology, GO_0071621)

Link: http://amigo.geneontology.org/amigo/term/GO:0071621
Set type: biological process

Genes (51):
- PIK3CG (phosphatidylinositol-4,5-bisphosphate 3-kinase catalytic subunit gamma)
- TGFB2 (transforming growth factor beta 2)
- CCL3 (C-C motif chemokine ligand 3)
- SPP1 (secreted phosphoprotein 1)
- TREM1 (triggering receptor expressed on myeloid cells 1)
- HRH1 (histamine receptor H1)
- CCL2 (C-C motif chemokine ligand 2)
- ITGA1 (integrin subunit alpha 1)
- PIP5K1C (phosphatidylinositol-4-phosphate 5-kinase type 1 gamma)
- ITGA9 (integrin subunit alpha 9)
- CCL24 (C-C motif chemokine ligand 24)
- CXADR (CXADR cell adhesion molecule)
- NCKAP1L (NCK associated protein 1 like)
- CSF3R (colony stimulating factor 3 receptor)
- S100A8 (S100 calcium binding protein A8)
- S100A12 (S100 calcium binding protein A12)
- JAML (junction adhesion molecule like)
- PLA2G1B (phospholipase A2 group IB)
- CX3CL1 (C-X3-C motif chemokine ligand 1)
- EDN2 (endothelin 2)
- S100A9 (S100 calcium binding protein A9)
- CKLF (chemokine like factor)
- PREX1 (phosphatidylinositol-3,4,5-trisphosphate dependent Rac exchange factor 1)
- ITGAM (integrin subunit alpha M)
- SAA1 (serum amyloid A1)
- XCL1 (X-C motif chemokine ligand 1)
- EDN1 (endothelin 1)
- PRKCA (protein kinase C alpha)
- SYK (spleen associated tyrosine kinase)
- CCL7 (C-C motif chemokine ligand 7)
- ADGRE2 (adhesion G protein-coupled receptor E2)
- IFNG (interferon gamma)
- ITGB2 (integrin subunit beta 2)
- PDE4D (phosphodiesterase 4D)
- VAV1 (vav guanine nucleotide exchange factor 1)
- CXCR2 (C-X-C motif chemokine receptor 2)
- CXCL3 (C-X-C motif chemokine ligand 3)
- GBF1 (golgi brefeldin A resistant guanine nucleotide exchange factor 1)
- CXCL8 (C-X-C motif chemokine ligand 8)
- PIK3CD (phosphatidylinositol-4,5-bisphosphate 3-kinase catalytic subunit delta)
- VAV3 (vav guanine nucleotide exchange factor 3)
- EDN3 (endothelin 3)
- C5AR1 (complement C5a receptor 1)
- CCL5 (C-C motif chemokine ligand 5)
- SCG2 (secretogranin II)
- CCL11 (C-C motif chemokine ligand 11)
- IL1B (interleukin 1 beta)
- FCER1G (Fc epsilon receptor Ig)
- CCL13 (C-C motif chemokine ligand 13)
- LGALS3 (galectin 3)
- PDE4B (phosphodiesterase 4B)
